Organism: Danio rerio
Source: ZFIN single-gene phenotypes, by affected structure or process
Aspect: zebrafish anatomy

Genes whose perturbation gives this phenotype (4):
- dact2 (dishevelled binding antagonist of beta catenin 2): (cell population proliferation increased occurrence) dact2<yu31/yu31> (AB) ZDB-PUB-200128-11
- id2a (inhibitor of DNA binding 2a): (spatial pattern) gz15Tg; um14Tg + MO1-id2a ZDB-PUB-150530-4; (decreased amount) gz15Tg; um14Tg + MO1-id2a ZDB-PUB-150530-4
- nckap1l (NCK associated protein 1 like): (decreased amount) nckap1l<lri35/lri35>; um14Tg ZDB-PUB-210320-10; (actin cytoskeleton disorganized) nckap1l<lri35/lri35>; um14Tg ZDB-PUB-210320-10
- pkd1l1 (polycystin 1 like 1, transient receptor potential channel interacting): (decreased amount) pkd1l1<hsc117/hsc117> (AB) ZDB-PUB-230907-67

Phenotype: intrahepatic bile duct epithelial cell
An epithelial cell of the intrahepatic portion of the bile duct.
Identifier: ZFA:0009379
Parent terms: is a anatomical entity; is a duct epithelial cell; part of intrahepatic bile duct
